GRANULOCYTE PERCENTAGE OF MYELOID WHITE CELLS
Homo sapiens, Enrichr library GWAS Catalog 2025

Set type: genes mapped to variants associated with a trait
Resource: https://www.ebi.ac.uk/gwas

Genes (123):
CDK6, NLRP12, SPRED2, MAML1, LTBR, MYO1G, PEDS1-UBE2V1, SH2D3C, SLC39A9, ACOXL, LSP1, KDM4B, TNFRSF13B, LST1, TRPS1, CX3CR1, CSF1R, CXCL6, PIGL, FLT3, CHD7, CMKLR1, DOCK8, ERG, NDUFS2,
CCND3, DOCK10, AKAP13, SCAMP2, BRD3, PCBP2, HLA-C, TCF7L2, IFITM2, HLA-DQA1, THADA, LPP, NOS1AP, FOXJ2, DCAF12, COQ8A, OSER1, NFIX, NKX2-3, TENT5A, SLC25A24, CHSY1, TBC1D14, SIGLEC9, S1PR4,
CSF3R, PLAGL1, GLG1, TNFSF14, GPR35, KCNN4, RPAP2, VMP1, ZBTB16, CAPN3, ANK1, DPP8, SNAPC4, EIF4E3, NUP160, CEBPE, SCO2, FADS1, GCKR, KIF3B, PDGFRB, CREB5, C3AR1, RRP12, CCDC125,
CXCL2, BCL2L11, MPO, USF1, ARRDC2, USP50, JMJD1C, PLAUR, FADS2, CSF3, PCGF3, ZNF516, IRF8, PEDS1, KDELR2, ATAD5, CXCR2, RASA2, MARK3, ACKR2, CEBPD, IL17RA, CD164, GGT5, CCR2,
PAN3, HLX, GLMN, FOXO1, BCL6, GLCCI1, ARID1A, KLRC1, PRORP, POC1B, SETD2, ABO, LYZ, CEP85, IKZF1, NINJ2, ENSA, KLHL29, BCL2A1, KDM6B, ITGA4, PRR13, CCR5
